# NR5A1 (nuclear receptor subfamily 5 group A member 1)

Organism: Homo sapiens
Source: ChEA3 tissue library, brain
Content: genes co-expressed with the factor in samples of this tissue

Co-expressed genes (300):
KRT16, PKP1, S100A14, KRT14, PAGE2, CALML3, CALML5, TRIM29, S100P, NLRP7, RP11-156G14.6, COL11A2, SLC26A9, MUC16, GS1-594A7.5, NOBOX, TM4SF1, MTATP6P15, PRR15L, C1orf116, CTAG2, PTX4, HOXC12, KRT17, CTD-2105E13.6,
KRT36, SUPT4H1P2, KLK12, MAGEA9, LAD1, PRSS41, S1PR4, RP11-362B23.1, CT45A10, HORMAD1, RP11-495P10.4, KRT19, TACSTD2, MSLN, GAGE13, ELF5, RP11-434H6.2, MGAM2, NBPF4, EHF, VENTXP5, SERPINB5, NXNP1, ERHP2, TTC24,
JUP, RP11-69L16.6, NBEAL2, KRT32, AZGP1, S100A2, STRA8, RAB44, KLHL31, EVPL, SLC6A19, KRT23, KRT6B, AC104843.4, LLNLR-271C9.1, CD5, KLF5, SLC17A9, HLA-J, ST14, RP11-278L15.7, HMGA1P5, MUC5B, PRSS38, TFCP2L1,
CD8B, KLHDC7B, ZNF444P1, ELF3, CCR12P, SLPI, IRF6, CPNE7, CAPSL, FAM3D, ZNF8-ERVK3-1, AZGP1P1, MROH3P, AE000660.4, AC079809.2, RAB25, E2F6P4, AC008132.14, KRTAP17-1, CT45A1, KLK14, PRSS50, ATP5PBP6, TMPRSS6, SFRP5,
EPCAM, PLS3, VTCN1, FES, OR51B8P, KLRG2, RP3-431A14.4, RP11-56H16.1, CLDN8, PLEKHN1, PERM1, SIX2, MYBPC3, RPL31P41, CITED4, GAL3ST2, CBLC, RP11-113D6.3, RP11-402P6.9, ZAP70, PRAME, KLK5, ZDHHC19, SLC5A6, CT45A3,
CPSF1, ATP6V0A4, RP11-761N21.2, ART3, SACK1H, SPTBN5, RP11-529F4.1, AC093162.5, PERP, RP11-402P6.15, ANO9, HRNR, RP1-249H1.3, OVOL1, YRDCP1, RP11-533K9.3, CTC-398G3.1, AC234582.2, ACTA1, GRB7, HOXC11, RP11-350D17.3, CCNHP1, RAPSN, FAM157A,
GOLM2P1, RBBP8NL, RP11-337A23.5, TRIM54, UCMA, MUC22, QRICH2, DDX3X, NKX2-4, COL9A3, LLGL2, FOXC1, ADAM15, MFSD6L, EPHB3, MFGE8, PKP3, EPPK1, GAPDHP31, RP11-120I21.3, CERS3, CTAGE4, KRT16P3, CLDN3, RP11-156P1.2,
RP11-206L10.2, OPLAH, MYF6, ZKSCAN8, CYP2W1, CLDN9, ESRP1, MYB, SLC25A24P1, IQANK1, RP11-141C7.3, COX4I1P1, CHCHD3P2, KRT18P65, NTN5, ZNF750, CYP2C8, KDF1, TMEM139, MYH14, SLC44A4, CRLF1, MSLNL, KRT40, IQCJ-SCHIP1,
CLDN7, CTD-2085J24.5, PRSS21, TJP3, AF224669.3, AL589743.1, CKS1BP7, C6orf15, RP11-462D18.2, EVPLL, SH2D2A, AKAP1, SLC52A2, KRT12, NOS2, GRAP2, MUC1, TSKS, CRACR2B, PLAC9, AC004980.10, CD7, CTD-2593A12.4, AC078899.3, TENT2,
PLXNB2, SAR1A, SUN3, ESPNL, ADCK5, VGF, MAL2, RPL8, KCNN4, BSPRY, RP11-1021N1.1, HDGF, MAP1LC3C, LGALS7, ATP5F1A, BARX2, OR4F2P, PABPC1, DNASE1L1, SNRPCP3, MRGPRG, SAGE1, EPS8L2, KLHL17, CDK10,
NAPRT, SECTM1, FOXA3, OR2A9P, CTD-2054N24.1, ZNF479, CNOT6LP1, ARHGAP4, MNMIP1, SRD5A2, CFL1P6, BOP1, CD46P1, VN1R5, RPL3, C8orf89, MYC, GRHL1, UBXN10, RP11-98E6.1, SH3GL1P2, CYCSP2, S100A1, HSPA8P18, ARHGEF5,
PTPRU, NET1, CLDN4, RPL7P59, KRT33A, RNF126P1, SCRIB, LARGE2, PTPRF, CAD, TRIM28, CXADRP2, BCAM, ARHGEF16, MMP23A, DNAJC5G, FBXL6, S100A11, RP11-472F14.4, KCNK5, CRYGEP, OR7E12P, AC234582.1, TBC1D25, CTCFL
